conjunctival fornix
Mus musculus, Alliance of Genome Resources curated wild-type expression

Identifier: EMAPA:37834
Parent terms: part of conjunctival sac
Aspect: anatomical structure

Genes expressed here (1):
- Adamts18 (ADAM metallopeptidase with thrombospondin type 1 motif 18): (TS23, RNA in situ) PMID:35240198
